Organism: Homo sapiens
Source: Rat Genome Database disease ontology annotations
Evidence codes: IAGP association of genotype and phenotype

Genes annotated directly (4):
- COL1A2 (collagen type I alpha 2 chain): IAGP from ClinVar PMID:25741868
- MSTO1 (misato mitochondrial distribution and morphology regulator 1): IAGP from ClinVar PMID:25741868
- PIK3CA (phosphatidylinositol-4,5-bisphosphate 3-kinase catalytic subunit alpha): IAGP from ClinVar PMID:20569675
- TPH1 (tryptophan hydroxylase 1): IAGP PMID:16495936

Disease: borderline personality disorder
A personality disorder that involves a prolonged disturbance of personality function characterized by depth and variability of moods.
Identifier: DOID:10930
Synonyms: Borderline Personality Disorders
Parent terms: is a personality disorder
